# adenosine metabolic process

Organism: Danio rerio
Source: Gene Ontology annotations
Aspect: biological process
Evidence codes: IBA biological aspect of ancestor

The chemical reactions and pathways involving adenosine, adenine riboside, a ribonucleoside found widely distributed in cells of every type as the free nucleoside and in combination in nucleic acids and various nucleoside coenzymes.

Genes annotated directly: involved in, IBA (4):
- nt5c1aa (5'-nucleotidase, cytosolic IAa)
- nt5c1ab (5'-nucleotidase, cytosolic IAb)
- nt5c1bb (5'-nucleotidase, cytosolic IB b)
- wu:fc97h11 (wu:fc97h11)

Further genes annotated to more specific terms (4):
ada, ada2a, ada2b, mapda

Identifier: GO:0046085
Synonyms: adenosine metabolism
Parent terms: is a purine ribonucleoside metabolic process
Child terms with annotated genes: adenosine catabolic process (4)
